Compound: bicalutamide
Species: Homo sapiens
Database: DSigDB
Evidence: ChEMBL activity

Targets (1):
- AR (androgen receptor)
